ADan amyloidosis
Homo sapiens, GenCC gene-disease validity submissions

Identifier: MONDO:0007297

Genes (1):
- ITM2B (integral membrane protein 2B): supportive (autosomal dominant, Orphanet) PMID:10781099
